BIOCARTA_GABA_PATHWAY
Mus musculus, MSigDB 2026.2.Mm, BioCarta pathways

Gamma-aminobutyric Acid Receptor Life Cycle. Gamma-amino butyric acid (GABA) is an inhibitory neurotransmitter that acts at synapses through binding to ligand-gated ion channels, the GABA receptors. Clustering of the GABA-A receptor chloride channel alters receptor pharmacology on the cell surface and reduced clustering of the GABA receptor is associated with anxiety. GABA-A interacts with several proteins that modulate its clustering, endocytosis, and recycling or degradation. Plic-1 is a ubiquitin-like protein that binds to GABA-A receptors and causes them to accumulate at inhibitory synapses. Gephyrin interacts with the cytoplasmic domain of GABA-A, and with microtubules, bringing receptors together in plasma microdomains. Curiously, Gephyrin appears to be a bifunctional protein, with a domain involved in molybdenum metabolism. Another protein interacting with the GABA-A receptor is GABARAP, a microtubule-associated protein. Anchoring of the GABA-A receptor to GABARAP helps to cluster the receptor at the synaptic termini and to mediate fast synaptic transmission. GABARAP may mediate interaction of gephyrin with the GABA-A receptor and gephyrin may stabilize clusters by forming multimeric structures. GABARAP and gephyrin may play more of a role in receptor sorting and transport to the cell surface than in anchoring to the cytoplasm, since at inhibitory synapses GABARAP appears to associated with transport vesicles rather than the cell surface. The association of GABARAP with NSF (N-ethyl maleimide sensitive factor), a protein involved in intracellular vesicle transport, supports this hypothesis.

Members (10):
Gabarap, Gabra1, Gabra2, Gabra3, Gabra4, Gabra5, Gphn, Itga2b, Nsf, Ubqln1
